Phenotype: Proximal upper limb amyotrophy
Species: Homo sapiens
Database: Human Phenotype Ontology gene annotations
Description: Muscular atrophy affecting proximally located muscles of the arms.
Identifier: HP:0008948
Synonyms: Proximal muscle atrophy in upper limbs; Proximal upper limb muscle atrophy
Parent terms: is a Abnormality of the musculature of the upper arm; is a Proximal amyotrophy

Genes with this phenotype in their diseases (15):
- DNM2 (dynamin 2): autosomal dominant centronuclear myopathy (OMIM:160150, 1/1)
- EMD (emerin): X-linked Emery-Dreifuss muscular dystrophy (ORPHA:98863, frequent)
- FHL1 (four and a half LIM domains 1): X-linked Emery-Dreifuss muscular dystrophy (ORPHA:98863, frequent)
- HNRNPDL (heterogeneous nuclear ribonucleoprotein D like): autosomal dominant limb-girdle muscular dystrophy type 1G (OMIM:609115)
- HSPB8 (heat shock protein family B (small) member 8): myopathy, myofibrillar, 13, with rimmed vacuoles (OMIM:621078, 1/1)
- LMNA (lamin A/C): congenital muscular dystrophy due to LMNA mutation (OMIM:613205, 1/5); Autosomal recessive Emery-Dreifuss muscular dystrophy (ORPHA:98855, frequent); Autosomal dominant Emery-Dreifuss muscular dystrophy (ORPHA:98853, frequent)
- MORC2 (MORC family CW-type zinc finger 2): Autosomal dominant Charcot-Marie-Tooth disease type 2Z (ORPHA:466768, frequent)
- MTMR14 (myotubularin related protein 14): autosomal dominant centronuclear myopathy (OMIM:160150, 1/1)
- NAA60 (N-alpha-acetyltransferase 60, NatF catalytic subunit): basal ganglia calcification, idiopathic, 9, autosomal recessive (OMIM:620786, 1/10)
- SGCD (sarcoglycan delta): Delta-sarcoglycan-related limb-girdle muscular dystrophy R6 (ORPHA:219, frequent)
- SYNE1 (spectrin repeat containing nuclear envelope protein 1): Autosomal dominant Emery-Dreifuss muscular dystrophy (ORPHA:98853, frequent)
- SYNE2 (spectrin repeat containing nuclear envelope protein 2): Autosomal dominant Emery-Dreifuss muscular dystrophy (ORPHA:98853, frequent)
- TCAP (titin-cap): autosomal recessive limb-girdle muscular dystrophy type 2G (OMIM:601954)
- TMEM43 (transmembrane protein 43): Autosomal dominant Emery-Dreifuss muscular dystrophy (ORPHA:98853, frequent)
- TRPV4 (transient receptor potential cation channel subfamily V member 4): Charcot-Marie-Tooth disease axonal type 2C (OMIM:606071, 16/42)
